Module: M16.21
Species: Homo sapiens
Database: BloodGen3 blood transcription modules
Module aggregate: A15
Method: co-expression across 16 blood transcriptome conditions

Genes (80):
- GIGYF1 (GRB10 interacting GYF protein 1)
- ZNF335 (zinc finger protein 335)
- FOXP1 (forkhead box P1)
- NUMA1 (nuclear mitotic apparatus protein 1)
- GAL3ST4 (galactose-3-O-sulfotransferase 4)
- ZNF225 (zinc finger protein 225)
- TAMALIN (trafficking regulator and scaffold protein tamalin)
- DNA2 (DNA replication helicase/nuclease 2)
- LOC648226
- IFT88 (intraflagellar transport 88)
- MSANTD2 (Myb/SANT DNA binding domain containing 2)
- LOC643438 (huntingtin interacting protein K pseudogene)
- IGSF9B (immunoglobulin superfamily member 9B)
- SLC23A3 (solute carrier family 23 member 3)
- NEIL1 (nei like DNA glycosylase 1)
- CHTF18 (chromosome transmission fidelity factor 18)
- CLEC2D (C-type lectin domain family 2 member D)
- LOC729137
- LOC652479
- ERP44 (endoplasmic reticulum protein 44)
- LOC648749
- LOC653596
- RUFY2 (RUN and FYVE domain containing 2)
- SYNE2 (spectrin repeat containing nuclear envelope protein 2)
- NSD3 (nuclear receptor binding SET domain protein 3)
- KLHL17 (kelch like family member 17)
- TUBE1 (tubulin epsilon 1)
- UGP2 (UDP-glucose pyrophosphorylase 2)
- TAF1 (TATA-box binding protein associated factor 1)
- CTAGE6 (CTAGE family member 6)
- MASTL (microtubule associated serine/threonine kinase like)
- PCYOX1L (prenylcysteine oxidase 1 like)
- RABL2B (RAB, member of RAS oncogene family like 2B)
- ICOSLG (inducible T cell costimulator ligand)
- VAPA (VAMP associated protein A)
- ZNF598 (zinc finger protein 598, E3 ubiquitin ligase)
- TRMT10A (tRNA methyltransferase 10A)
- NFRKB (nuclear factor related to kappaB binding protein)
- PRR3 (proline rich 3)
- HS.117299
- HS.128708
- HS.145307
- HS.442773
- HS.443189
- HS.547551
- HS.561656
- HS.565244
- ANO9 (anoctamin 9)
- SUMO4 (small ubiquitin like modifier 4)
- HERC4 (HECT and RLD domain containing E3 ubiquitin protein ligase 4)
- MPI (mannose phosphate isomerase)
- SLC22A23 (solute carrier family 22 member 23)
- SAMD1 (sterile alpha motif domain containing 1)
- ATXN2L (ataxin 2 like)
- PLGLB1 (plasminogen like B1)
- DCBLD2 (discoidin, CUB and LCCL domain containing 2)
- ZNF514 (zinc finger protein 514)
- LOC643453
- CPAP (centrosome assembly and centriole elongation protein)
- RBM39 (RNA binding motif protein 39)
- WDR86 (WD repeat domain 86)
- SEC31B (SEC31 homolog B, COPII component)
- KRABD4 (KRAB domain containing 4)
- SLC4A8 (solute carrier family 4 member 8)
- RBBP6 (RB binding protein 6, ubiquitin ligase)
- CCDC15 (coiled-coil domain containing 15)
- SASS6 (SAS-6 centriolar assembly protein)
- H2AJ (H2A.J histone)
- DPY19L4 (dpy-19 like 4)
- FANCB (FA complementation group B)
- LOC644845
- HNRNPH1 (heterogeneous nuclear ribonucleoprotein H1)
- FAM184A (family with sequence similarity 184 member A)
- ERMN (ermin)
- LYG1 (lysozyme g1)
- NR1D2 (nuclear receptor subfamily 1 group D member 2)
- DMXL1 (Dmx like 1)
- LOC648453
- LOC653524
- LOC650114
